Relations of Homo sapiens HMGCS2 in MSigDB transcription factor motif sets, through Pathway Commons

HMGCS2 has its expression controlled by NR2F2; PITX2; PPARA [PMID 16197558, 19710929].